Disease: Camurati-Engelmann disease
Species: Danio rerio
Database: Alliance of Genome Resources disease annotations
Description: An osteosclerosis characterized by the cortical thickening of the diaphyses of the long bones.
Identifier: DOID:4997
Synonyms: CAEND; Camurati-Engelmann syndrome; CED; diaphyseal dysplasia; diaphyseal hyperostosis; Engelman's disease
Parent terms: is a monogenic disease; is a osteochondrodysplasia; is a osteosclerosis
Child terms with annotated genes: Camurati-Engelmann disease 1 (2); Camurati-Engelmann disease 2 (1)
Evidence codes: IEA electronic annotation

Associated genes (2):
- mitfb (melanocyte inducing transcription factor b): implicated via orthology, IEA based on Mitf (Mmu)
- mitfa (melanocyte inducing transcription factor a): implicated via orthology, IEA based on Mitf (Mmu)

Further genes annotated to more specific terms (3):
- tgfb1a (transforming growth factor, beta 1a)
- tgfb1b (transforming growth factor, beta 1b)
- tgfb2 (transforming growth factor, beta 2)
